# monoatomic ion-gated channel activity

Organism: Mus musculus
Source: Gene Ontology annotations
Aspect: molecular function
Evidence codes: IDA direct assay; IEA electronic annotation; IMP mutant phenotype

Enables the transmembrane transfer of a solute by a channel that opens in response to a specific ion stimulus.

Genes annotated directly (3):
- Asic1 (acid-sensing ion channel 1): enables, IDA PMID:14960591; IMP (occurs in CNS neuron (sensu Vertebrata); occurs in hippocampus) PMID:14960591; IEA
- Asic2 (acid-sensing ion channel 2): enables, IDA PMID:14960591; IMP (occurs in CNS neuron (sensu Vertebrata); occurs in hippocampus) PMID:14960591; IEA
- Asic3 (acid-sensing ion channel 3): enables, IMP (occurs in neuron; occurs in dorsal root ganglion) PMID:19590043

Further genes annotated to more specific terms (28):
- Ano1 (anoctamin 1, calcium activated chloride channel)
- Ano10 (anoctamin 10)
- Ano6 (anoctamin 6)
- Calhm1 (calcium homeostasis modulator 1)
- Catsper1 (cation channel, sperm associated 1)
- Catsper2 (cation channel, sperm associated 2)
- Catsper4 (cation channel, sperm associated 4)
- Kcnk18 (potassium channel, subfamily K, member 18)
- Kcnma1 (potassium large conductance calcium-activated channel, subfamily M, alpha member 1)
- Kcnmb1 (potassium large conductance calcium-activated channel, subfamily M, beta member 1)
- Kcnmb2 (potassium large conductance calcium-activated channel, subfamily M, beta member 2)
- Kcnmb3 (potassium large conductance calcium-activated channel, subfamily M, beta member 3)
- Kcnmb4 (potassium large conductance calcium-activated channel, subfamily M, beta member 4)
- Kcnn1 (potassium intermediate/small conductance calcium-activated channel, subfamily N, member 1)
- Kcnn2 (potassium intermediate/small conductance calcium-activated channel, subfamily N, member 2)
- Kcnn3 (potassium intermediate/small conductance calcium-activated channel, subfamily N, member 3)
- Kcnn4 (potassium intermediate/small conductance calcium-activated channel, subfamily N, member 4)
- Kcnt1 (potassium channel, subfamily T, member 1)
- Kcnt2 (potassium channel, subfamily T, member 2)
- Pkd1l3 (polycystic kidney disease 1 like 3)
- Pkd2l1 (polycystic kidney disease 2-like 1)
- Tmem38a (transmembrane protein 38A)
- Tmem63a (transmembrane protein 63a)
- Tmem63b (transmembrane protein 63b)
- Tmem63c (transmembrane protein 63c)
- Trpc3 (transient receptor potential cation channel, subfamily C, member 3)
- Trpm4 (transient receptor potential cation channel, subfamily M, member 4)
- Trpm5 (transient receptor potential cation channel, subfamily M, member 5)

Identifier: GO:0022839
Synonyms: monoatomic ion gated channel activity
Parent terms: is a ligand-gated channel activity
Child terms with annotated genes: calcium-activated cation channel activity (26); intracellular sodium-activated potassium channel activity (2); chloride-activated potassium channel activity (2)
